# Pregnancy in Diabetics

Organism: Mus musculus
Source: Rat Genome Database disease ontology annotations
Evidence codes: IEP expression pattern; ISO sequence orthology

The state of PREGNANCY in women with DIABETES MELLITUS. This does not include either symptomatic diabetes or GLUCOSE INTOLERANCE induced by pregnancy (DIABETES, GESTATIONAL) which resolves at the end of pregnancy.

Genes annotated directly (11):
- Gapdh (glyceraldehyde-3-phosphate dehydrogenase): ISO PMID:12716756
- Eng (endoglin): ISO PMID:18985316
- Vcam1 (vascular cell adhesion molecule 1): ISO PMID:20129688
- Pappa (pregnancy-associated plasma protein A): ISO PMID:9512318
- Ghrl (ghrelin): ISO PMID:19046237
- Angpt2 (angiopoietin 2): ISO PMID:15209761
- Apoh (apolipoprotein H): ISO PMID:11795690
- Gc (vitamin D binding protein): ISO PMID:3948765
- Brcc3 (BRCA1/BRCA2-containing complex, subunit 3): IEP PMID:18323671
- Fgf2 (fibroblast growth factor 2): ISO PMID:14706681
- Vegfa (vascular endothelial growth factor A): ISO PMID:19048427

Further genes annotated to more specific terms (11):
Ctr9, Dis3, Dis3l2, Hnf4a, Igf1, Igfbp3, Lipc, Nf1, Nynrin, Rnf135, Trim28

Identifier: DOID:9000888
Synonyms: Pregnancy in Diabete; Pregnancy in Diabetes; Pregnancy in Diabetic
Parent terms: is a Pregnancy Complications
Child terms with annotated genes: Fetal Macrosomia (11)
